Gene list: D283MED
Species: Homo sapiens
Database: Harmonizome dataset CCLE Cell Line Gene Expression Profiles
Set type: cell line
Association: gene-cell line associations by differential expression of gene across cell lines
Measurement: gene expression by microarray

High expression (608):
GUCA1A, GALP, LMOD2, CA4, RPE65, LHX8, COL25A1, GSG1, NEUROG1, RSPO1, TMEM185A, B3GALNT2, POP1, NCKAP5, CACNG5, GPR156, RGS9BP, SFTPD, SEMA6D, RPGRIP1, BCO1, WFIKKN2, TBR1, SLC13A4, TRPM3,
AKAP5, GRM1, LOC441204, MAB21L2, VASH1, PDE6H, RFC1, KLHDC8B, TMEM120B, C6orf163, HKDC1, RADX, TRNAU1AP, HIF3A, SETD3, MFAP3, TAF1C, PCDHAC2, ZNF496, TMEM91, TULP1, HROB, CRISPLD1, FLACC1, TRAK2,
UTRN, PLPPR1, GABRA6, PCARE, KCNIP2, ERC2, SYN2, PTH, PLP1, ARHGAP28, IL11RA, MFAP3L, LIN9, GNB3, PIKFYVE, SCAMP1, PPP1CC, FAM161A, NSMCE2, OTUD7B, NANOS1, CCDC30, GLIPR2, PSPC1, TAF15,
AMBRA1, AARSD1, PTPN13, LOC284578, KIF1B, RIDA, LINC01590, RNF8, SEMA6B, PCBP4, ZNF695, IBA57, MATR3, KCNB2, TMEM31, PALMD, OTX2-AS1, TAFA4, ERC2-IT1, DMBX1, GUCY1A2, GIP, RIPPLY1, RFPL1, BPIFB4,
NT5C2, LYZL6, SORBS2, RD3, TBC1D23, MCC, LOC100507351, FUZ, MIXL1, TCEA3, SDC2, C2orf80, TMEM177, IPO5, REEP1, TBCE, TMEM97, CMSS1, PQBP1, PIAS1, RPRML, OTX2, UBR5, BLMH, GABRA5,
NRL, AANAT, CRYGC, SMAD5, NNAT, PCDH8, SLITRK3, RSAD1, NEFH, DPYD, FREM2, RNF2, ISL2, HLX, GPR27, PRDX6, SDK2, STX18, ENY2, LOC100505784, DNMBP, ADAMTS8, CCDC150, KATNIP, SETD7,
HDAC5, IQCK, GRIK1-AS2, DMAP1, CDHR1, CABS1, IMPG2, RP1L1, CRX, PLPPR4, TMEM74, AQP10, JMY, FAM124A, HNRNPDL, CBLB, TBL1Y, ACBD6, HES6, DSCAML1, EIF2AK3, SLC38A5, CHN2, SSBP3, ZIC1,
ZNF354C, SMTNL1, BCCIP, MIR99AHG, MYOT, GLUL, NPR3, PRTG, EIF3E, TPD52, MEX3B, RBM12B, CSPG5, LOC100652824, PDIA2, ARHGDIG, CDH24, NKX3-2, LCORL, IGF2BP1, HSD11B1L, AMH, MKS1, RFPL2, CYP27B1,
MYC, C11orf96, CCT7, PRPF3, XRCC1, BICD1, VIRMA, ZSCAN4, RPL27A, EGFEM1P, OR2H2, ZBTB9, TLR8-AS1, SLC29A4, PIWIL2, NLE1, GNGT1, RTL9, DPYSL3, COX4I2, BRD8, ZNF536, BCKDHB, TYRO3, KIF2B,
SERBP1, KLHL11, PRAME, CECR3, FBXO46, CACNB2, CCS, CDR2, TMEM232, TMCC2, FOXG1, TMEM132C, PNPLA3, SLC12A1, ZNF830, DNAH12, PYCR1, PHYHD1, RHBDL3, LMO3, ZFAND5, MUSK, CYB5A, MAPK3, MIR9-1HG,
TRIP10, MUM1, RBP7, DBP, STAU2, TIGAR, CABP5, TRIM58, KHDC4, PRND, SLC1A7, SLC30A10, LAPTM4B, TERF1, IGDCC4, MTDH, CCT3, MAB21L1, TMEM132B, NREP, POLG2, COA7, MRPS23, LMNB1, FOCAD,
KCTD6, ZNF207, HOMER2, DENND2B, PROM1, HNRNPA0, MAK, ZBTB37, LINC00189, COL2A1, FAM151A, ZDHHC22, ELAVL2, SNX32, RBM20, DOC2A, DNAJC7, PSMD14, USP35, SIAH1, LIG3, ARHGAP42, PCLAF, WBP11, RAMP2,
ACVR2B, PPP1R21, NFIB, KLHDC8A, BCL9, UBAP1L, MRPL45, FAM114A2, SLC60A1, GNB1, HNRNPM, RFPL1S, NISCH, ATOH8, ECEL1, GNL3, ZNF391, VRK1, SMAD5-AS1, CECR2, OR51B6, TMEM64, RAD54B, CHTOP, DDHD2,
DAB1, SNHG4, NPY6RP, CES5A, TRAP1, EIF4E2, DDX55, PPM1D, RAB33B, TOMM20, CACNG2, EMC2, GLCE, TDRP, UNC5C, RHOT1, GPX3, CCDC177, ZCCHC3, IL17D, RIOX2, TPR, NBEA, ERLIN1, MAGEL2,
HNRNPU, MIR17HG, AFG2A, AKT2, NPW, MUC16, HLTF, CHD4, NUP85, FGFR2, SERPINF1, CBX5, ANKDD1A, USH2A, DDX42, DRAM2, USP22, TDRD6, CPLX3, ENGASE, TPX2, FAM219B, WFDC1, INSM2, C7,
RPL37A, DOCK8-AS1, POLDIP3, IMPG1, BCL2L13, ANKRD46, KNOP1, SMAD9, ZNF397, SLC6A9, WARS2, MIR1915HG, AIPL1, MDM4, ENHO, LOC100506797, LRRN2, USP2, RCC1, LOC100506016, NCBP2, LUC7L3, LMO1, KRI1, ZRANB3,
WASF3, DAND5, MMD, RPL3, WSB1, AADAT, ZNF334, CLNS1A, ARHGAP32, GRIK4, CBX2, XAB2, MLLT10, STARD9, MRPL58, NYNRIN, MELTF-AS1, THRSP, SALL1, MARCHF7, SIAH3, LINC02381, BRDT, FKBP5, RNF19A,
ABCC6, CBLN1, MYO19, P2RY1, GRSF1, CENPW, SPACA6, RPL11, SNHG1, FUS, FIGN, NT5DC2, CPSF6, RBMY2FP, MAFG-AS1, L1TD1, CADPS, FBL, PTCHD1, SLC26A7, MTNAP1, EIF2B4, SOCS7, LRRC52, SSTR2,
SH3BP5, AP3B1, USP32, BCAR4, ARF2P, PWAR5, ZRANB2, MED4, ANO2, CLK2, AAAS, ABRAXAS1, TSPAN18, RFX3, GYG1, SNCAIP, ZBTB18, MED25, ING5, BCKDHA, TLX2, OTUD7A, ZNF219, SPARCL1, TBCD,
SERGEF, NCOA3, SOX7, CDON, ZNF630, PRKG2, SYT6, ZBBX, DOCK9, GALNT10, RGS6, SNRNP35, EPB41L4A-AS1, TP53BP2, VPS72, NMT1, LOC643072, NEUROD1, NECAB1, SNUPN, LINC01551, EMILIN3, ORC3, NEDD4L, TMEM11,
MGC16275, NUDCD1, DMXL1, SEC63, CCDC43, COX11, PRDM8, MPP7, TIMM13, SF3B4, CYFIP1, SMIM8, IFNA21, MGP, TRIM51, FBXO10, SIX5, LAS1L, CBS, METTL21C, ACKR1, PIP5K1A, ETNK2, CPD, ZBTB10,
BRIP1, IPO7, AHCY, RPL30, ZNF691, ABCC8, NACA2, CALB1, NCAPG, THOP1, CNTNAP5, TBX1, RXRG, EEF2, RAD21, SKIDA1, GPRC5B, MED6, COL4A4, ZNF324B, FSTL5, CADM3, SETD5, SNORA72, ZNF581,
FKBP3, EFTUD2, ODF4, MTERF3, EXOSC2, TRBV7-3, NKX6-1, HSP90AB1, NTAQ1, QTRT1, NAP1L3, GOSR1, OBP2B, MRPL12, CIMIP4, ERI3, CHAF1A, TIMELESS, TBC1D9, RCBTB2, MRPS28, INPP4A, TOMM70, ENAM, EEF2K,
PEX5L, DPH5, PLA2G12B, OCA2, MLLT3, CASC3, PRIM1, CTCFL, PCID2, GRIP2, ANKRD33, DEXI, GASK1A, LILRA1, CROCC, C11orf58, ATG13, PLA2G7, MCHR1, TXLNG, PEX2, FRMPD1, FZD5, CCDC28A, KIF26A,
DMAC1, PDPN, SNHG12, AQP4-AS1, SV2B, NFASC, MRNIP, NUP133

Low expression (330):
RAB22A, MKRN1, TANGO2, CCM2, ARPC1B, PROZ, RINT1, AAK1, USB1, ARL2BP, PEDS1, NFAT5, FPGT, HERPUD2, GPS2, UBE2H, ESYT2, SMIM29, STIM1, FAM182B, STYXL1, ANKIB1, ADAT1, MROH1, H2BC9,
PDIA4, SEC24D, POU6F2, TMEM87B, TGOLN2, REC8, HOXA2, STX7, M6PR, IGLV4-60, LHPP, HIBADH, POM121L2, FHIP1B, SMC1B, NDEL1, RILP, TIFAB, DPEP3, FUCA2, IFNAR1, PHAF1, TOR1B, MINK1, PPP1R3D,
GNA12, GNB2, TAP2, REG1CP, PKHD1, WWP2, IDH3A, AMPD3, YKT6, MAN2B2, ISG15, FOXJ1, CCDC163, BRWD1-AS1, OR2C1, HTR1F, PODN, LOC100507054, SMURF1, PPP3CC, CHCHD7, FLII, TRIM26, GFPT1, SERPINA5,
MMACHC, HLA-F, ZFAND2A, SELP, NFKBIE, AP1S1, SERINC3, HLA-B, CYP1A1, ATP6V0D1, NAGK, MPRIP, SNX13, FAM219A, COL5A3, UBE2A, KRT85, PSG2, AGFG2, CPA6, DGKH, RPN1, LOC100049716, PLEKHA2, ZNHIT1,
TAF10, CPN2, HPS3, CARD18, TMED4, CMC2, STAG3L4, WAS, CHPF2, FLCN, GTPBP10, ZNF800, CHMP4B, CACNA1A, SLC6A18, AP1G1, HLA-E, RAB10, ADAMTS9-AS1, NPC1, HLA-G, AP5Z1, MLEC, ARPC2, ORAI3,
NT5C3A, RNF216, YWHAB, ABCB9, GCOM1, EFCAB6, NMI, CLSTN3, LOC100506047, GCA, CBFB, CMIP, COG5, KRTCAP3, CYTL1, CYP27A1, SCGB2B2, S100A11, VASP, LOC100289495, PYY, FAM220A, ZFP36, NUDCD3, CDIN1,
HLA-J, GOLM2, SLC12A4, ZNF783, GALNS, TMEM9B, ESYT1, LOC100506860, SEC61G, SLC67A1, ZC3HAV1, IFFO2, ARF5, TMEM60, URGCP, CHRNE, CAPZA2, KIRREL3, DERL3, TAP1, LOC340107, ZNF488, MSANTD4, ATP4A, SEPTIN7,
SLC38A7, TUBA1C, TCIRG1, CRCP, GFOD2, POU5F1P3, ELF1, H2BC7, MYL12B, BCL7B, EFCAB12, DNAJB8, APOD, SYN1, RHEB, HLA-C, ZNF662, LOC648987, TRADD, PLA2G15, ADARB2, CMTM6, LBX1, ABTB1, CCR7,
UGP2, RCAN1, SECISBP2L, RSPRY1, CACFD1, ZNF479, LOC646762, TNFRSF9, ARMC10, SERPINB8, TRAPPC14, OGDH, PHF11, GALNT7, EDDM3B, SHOC1, AMFR, RNASE1, TBK1, RABGEF1, TXNDC17, JAK2, RHBDD2, RANBP10, LOC401320,
ST6GAL2, HS3ST2, MAP1LC3B, CST8, SHFL, CLDN7, TRIM62, RMC1, GSTK1, CLIC1, SNX14, ZNF75A, TMOD3, COX19, TMEM106B, VPS50, EWSAT1, ADH1A, SH2B3, MON1B, CFAP74, SLC9A1, CLIP1, DLGAP4, ACSL1,
ZNF777, MYH9, LRCH4, ETV6, PDCD10, COX20, CYB5B, HOXB3, SLC35C1, ZNF12, PSMD7, LPCAT3, IL9, DLX1, AFTPH, MMGT1, VAMP7, AHSG, GDPD2, MIR22HG, IL36R, PADI3, TACC1, RALA, SKAP2,
TEK, TAPBP, YPEL5, PPCS, KCNC2, ANLN, RNF6, CAP1, FRMD8, CBY2, ANXA1, HOXB7, FAM111A, OSTF1, DERL2, LORICRIN, SPAG8, RP9P, EFCAB14, APOH, PPP1R35, FAM170A, BUD31, POR, G6PD,
TRAF1, TBC1D26, TFF1, WIPI1, MAP2K4, PPP3CA-DT, TPRG1L, PSORS1C1, SIGLEC17P, VPS53, MLYCD, MYL11, H2BC10, ABCG8, NLRX1, LAD1, GPR3, SAT1, ZDHHC7, RHOG, SPACA4, PTPN1, C1RL-AS1, MGC16025, CSHL1,
DENND3, CPOX, HAS3, C15orf62, ATP6V0E1
